Organism: Homo sapiens
Source: Enrichr library Rummagene transcription factors
Set type: gene sets mined from supplementary tables of open-access papers
Resource: https://rummagene.com/

Genes (155):
GXYLT1, CBR1, USH1G, EIF5A, SEC22B, HSPA9, ATP6V1G2, ATIC, SETSIP, PAFAH1B2, DNMT1, NARS1, RPS19, EIF3M, FH, UBE2K, TRIM21, ABCE1, PFN1, PSMB4, UEVLD, XRCC6, ALB, SSBP1, RTN4,
EIF5AL1, KRT9, CD46, UBE2N, TRPC4, SLC25A5, RPL37AP8, RPL8, CPVL, EML5, LDHB, GSTP1, PTPRC, NOSTRIN, DIDO1, ST13P4, EIF3H, PPP1CA, PDIA6, NAP1L1, ISYNA1, RPL7, UBE2NL, PGD, MED23,
PCBP1, PPP1R8, RANBP6, TXN, POLR2H, RPL37A, KMT2E, GMPS, PHB1, GNAT1, GLRX3, RPL23, IPO11, RTN2, RBBP7, ANP32E, EPPK1, PGRMC1, PPP1R7, ARHGAP21, NME1-NME2, PSMD12, YWHAQ, LYZ, NF1,
RPL30, CUL5, HAT1, FAM3C, RAB14, NME1, GPR35, MRPL14, DYNC1H1, PSMA2, UBA1, EIF2S3B, GART, RAN, PSMA7, UBC, G3BP1, C1QBP, RPN2, ST13, KIF5B, DIS3, DDX39A, PGM2, CCT3,
GDI2, ST13P5, PPP2R1A, PSAT1, CD207, HYOU1, ARHGDIA, CRNN, EIF2S3, RAD23A, MKI67, ANP32B, AK2, FILIP1, POLR1B, STIP1, SSB, EIF5A2, LDHAL6B, HSPA1L, A1CF, RPS23, ZSWIM1, RPLP2, ACLY,
CSTB, SETD2, RPS16, ACP1, UCHL1, STRAP, NME2P1, SET, SF3B6, NME2, HTR1B, ADAMTS6, RBPJL, RPA1, UBR4, EVI5L, PPA1, CACYBP, RUVBL2, HSPA8, RPL10L, KRT17, LDHAL6A, RPL38, YWHAB,
ALPK1, PPP1CC, TRIM28, LSM2, PSMC2

Gene list: PMC3568013-1471-2105-13-128-S5.xls-NME2-Unnamed 14 NME2
Study: PMC3568013
